Organism: Rattus norvegicus
Source: miEAA, GO Annotations indirect mature

microRNAs (4):
rno-miR-200a-3p rno-miR-29b-3p rno-miR-378a-3p rno-miR-7a-5p

microRNA set: skin development (GO:0043588)
